PD178814
Homo sapiens, Probes & Drugs

Targets (4):
- HTR1A (5-hydroxytryptamine receptor 1A): cellular pActivity 7.55
- SLC6A2 (solute carrier family 6 member 2): cellular pActivity 6.93
- SLC6A3 (solute carrier family 6 member 3): cellular pActivity 5.28
- SLC6A4 (solute carrier family 6 member 4): cellular pActivity 5.74
